# hsa-miR-215-5p

Organism: Homo sapiens
Source: DIANA-TarBase v9

Targets supported by Chimeric fragments (4):
CBFB, LIN7C, MRPL3, SOX4

Targets supported by HITS-CLIP (167):
ACAT1, ACTG1, ACTR2, ACVR2A, ADAM9, ADGRG6, ALCAM, ANKHD1, ANKHD1-EIF4EBP3, ANKRD12, ANKRD28, ANKRD44, AQR, ARFGEF1, ARIH1, ARL4C, ATG2A, ATP2A2, ATP5F1B, ATP6V0A1, ATXN7, BAZ2A, BCL11B, BCL2L11, BMS1,
BRD4, CALM1, CAPZA1, CDK17, CEL, CEMIP2, CLTC, COA7, COL5A1, COX5A, CSDE1, CTTNBP2NL, DAPK1, DLGAP4, DYNLL2, ENSG00000258790, ENSG00000285827, ENSG00000288725, FAM120A, FBXO28, FBXW11, FNBP4, FNDC3B, FZD3, GABPB2,
GPR22, HADHA, HIPK3, HNRNPD, HOMER1, HSPA4, HYCC2, IL17RD, ILF3, INO80, IRF2BPL, ITPRIPL2, ITSN2, JAG1, KCNK1, KDM2B, KDM3B, KDM6A, KLHL13, KLHL15, KLHL8, KMT2A, LMO7, LRRN1, MAL2,
MAP1B, MAP3K7, MAPRE2, MDM4, MED13L, MET, MPRIP, NAPEPLD, NCOA1, NCOA3, NDUFB5, NECAB1, NFATC3, NNT, NOS1AP, NPEPPS, NRCAM, NUDT21, NXPH3, OGA, OSMR, OXSR1, P4HB, PAPPA, PCDH19,
PFKL, PIP4K2B, PKN2, PLK2, PRORP, PTPN1, RAD51B, RALGAPA1, RAP1B, RBBP7, RBM27, RET, RICTOR, RINT1, RNF213, RPS6KB1, RRM1, RTF2, SAMTOR, SEC24A, SELENBP1, SENP3, SESN3, SGK1, SH3PXD2A,
SIK1, SLC35F3, SLC38A1, SLC5A3, SMAP1, SMARCAD1, SMG7, SNX6, SPCS3, SRRM2, SS18, STC1, TCF12, TDRD7, TENT4A, TMEM200A, TMEM38B, TNRC6B, TOP2B, TRIP11, UBL3, UBR4, UBR5, USO1, USP15,
USP24, USP47, UTP25, UVRAG, VPS13B, VPS13D, VWA8, WARS1, WNK1, XPO1, XPOT, YWHAZ, ZBTB33, ZBTB34, ZBTB4, ZC3HC1, ZNF611

Targets supported by HITS-CLIP, PAR-CLIP (10):
DDX6 DICER1 MKNK2 NAA50 NONO PRKCE PSMD6 RPF1 ZFHX3 ZNF281

Targets supported by HITS-CLIP, qCLASH (1):
- CCDC80 (coiled-coil domain containing 80)

Targets supported by Luciferase Reporter Assay (2):
- ACVR2B (activin A receptor type 2B)
- CXCL2 (C-X-C motif chemokine ligand 2)

Targets supported by Microarrays (1):
- KLHL23 (kelch like family member 23)

Targets supported by PAR-CLIP (109):
ACTB, ADGRG1, ADIPOR2, AEN, AGO1, AHSA1, AKIRIN1, ARHGAP11A, ARHGEF25, ARL5B, ARMH3, ATL3, B4GALT1, BACE2, CCN2, CCNT1, CCT5, CDADC1, CDIP1, CDK6, CIAO2B, CNOT2, CORO1C, CRK, CTNNA1,
CTTN, DAG1, DDX50, DNAJB1, DOK4, EIF3A, EIF4G2, ELF1, ELF3, EP300, ESCO2, FGD4, FJX1, FUS, G2E3, GATAD2B, GPATCH8, GPI, HNRNPDL, HNRNPL, HNRNPU, HS2ST1, HSP90AB1, HSPA8, IGFN1,
KARS1, KBTBD6, KDELR1, KIAA1549, KLHDC7B, KPNA3, LARS1, MAN2A2, MAP2K1, MAPRE3, MBNL1, MCM5, MCM7, MRPL19, MT-ND4, MTA2, NAA60, NIBAN2, NOLC1, NSD1, OR1B1, PDPK1, PENK, PEX26, POM121,
PRPF8, PRRC2A, PSD3, PSMD14, PURB, RANGAP1, RAP2B, RCOR1, RLIM, RNF103, RNF38, RPL30, RSRP1, SBNO1, SCAF8, SERTAD4, SRPRA, SRSF6, SYNCRIP, TCAF1, TFG, TICRR, TMEM123, TRIB3, UBN1,
USH2A, USP6NL, WDCP, YARS1, ZFR, ZKSCAN1, ZNF100, ZNF267, ZNF318

Targets supported by qCLASH (11):
- CEP76 (centrosomal protein 76)
- EGR1 (early growth response 1)
- GSPT1 (G1 to S phase transition 1)
- HASPIN (histone H3 associated protein kinase)
- HSDL2 (hydroxysteroid dehydrogenase like 2)
- MT-CO1 (mitochondrially encoded cytochrome c oxidase I)
- PSME4 (proteasome activator subunit 4)
- TSPAN6 (tetraspanin 6)
- TTC17 (tetratricopeptide repeat domain 17)
- UBR1 (ubiquitin protein ligase E3 component n-recognin 1)
- ZNF805 (zinc finger protein 805)
